HP_ABNORMALITY_OF_SPINAL_FACET_JOINT
Homo sapiens, MSigDB 2026.2.Hs, Human Phenotype Ontology

Abnormality of spinal facet joint. An anomaly of the small joints located between and behind adjacent vertebrae. [https://orcid.org/0000-0002-0736-9199]

Exact source: HP:0030870

Members (5):
AEBP1, FUZ, TBXT, VANGL1, VANGL2
